# posttranscriptional regulation of gene expression (GO:0010608)

Organism: Caenorhabditis elegans
Source: WormEnrichr library GO Biological Process AutoRIF Predicted zscore
Set type: genes predicted for the term from their co-expression with genes already linked to it

Genes (200):
ama-1, apc-17, arid-1, athp-1, atl-1, attf-3, B0511.12, bath-12, bath-19, bltp-2, btf-1, C01F1.6, C09D4.4, C10G11.6, C14B1.7, C16A11.3, C18H2.2, C27D9.1, C27F2.7, C30G12.6, C32D5.10, C50F2.2, cbd-1, ced-3, chs-1,
cip-2A, citk-2, clk-2, cmtr-1, cye-1, D1044.6, dagl-2, dcaf-1, dgk-4, dgtr-1, dna-2, dock-11, duo-1, duo-3, eel-1, efa-6, egg-2, elli-1, F25G6.9, F26F2.7, F26G1.1, F31F6.1, F41H10.3, F45F2.10, F54B3.1,
F54E12.2, gex-3, gla-3, gld-4, glp-1, gsox-1, H04D03.2, H05L14.2, hcp-1, hecd-1, herd-1, heri-1, him-1, him-6, hpo-40, hrde-1, hrpu-1, hum-2, icp-1, inpp-4B, ints-1, ints-2, K05C4.4, K06B9.4, K09D9.12,
K11H3.4, K11H3.8, K12D12.5, kin-4, klp-19, lat-1, let-711, let-765, lex-1, lin-13, lin-36, lotr-1, lrg-1, M04F3.5, M106.2, M116.5, magu-1, mask-1, mel-28, memi-1, memi-2, met-2, mip-2, mlst-8, morc-1,
mre-11, mrp-4, mrp-7, msh-6, mut-7, nefr-1, nmy-2, nos-1, npp-10, npp-12, npp-14, npp-21, npp-3, npp-6, npp-7, npp-9, nte-1, ocrl-1, par-3, par-4, parp-1, picd-1, pid-5, pold-1, pole-1,
polq-1, ppm-1.D, pqn-20, psme-4, ptc-1, puf-8, R05D3.12, R06C7.2, R10H10.7, R119.1, rcor-1, rev-3, rga-3, rme-2, rmh-1, rod-1, rrf-3, rskn-1, rtel-1, sas-1, scc-2, scpr-1, sel-5, sep-1, sin-3,
sinh-1, slmp-1, smc-4, smc-6, smgl-2, snpc-4, sqv-5, srgp-1, ssl-1, sumv-1, T11G6.5, T19B4.5, T23H2.3, T24B8.7, T26A5.2, taf-6.2, tat-3, tbcd-1, tim-1, tra-2, trr-1, uba-2, ubr-5, unc-40, unc-71,
vab-1, W04A8.6, wago-1, wdr-5.3, wee-1.3, wrn-1, xpf-1, Y35H6.3, Y41D4B.4, Y48G1BL.5, Y48G1C.8, Y50D7A.8, Y53C10A.1, Y53C12A.11, Y53F4B.9, Y56A3A.16, Y57A10A.1, Y57A10A.31, Y59A8B.21, ythc-2, zim-3, ZK688.5, ZK809.5, ztf-20, zyg-9
